Organism: Homo sapiens
Source: miEAA, miRWalk GO mature

microRNAs (6):
- hsa-let-7a-5p
- hsa-miR-203a-3p
- hsa-miR-484
- hsa-miR-19a-3p
- hsa-miR-181a-5p
- hsa-miR-30d-5p

microRNA set: GO0000185 activation of mapkkk activity
